Organism: Homo sapiens
Source: Harmonizome dataset DISEASES Text-mining Gene-Disease Association Evidence Scores 2025
Set type: disease
Association: gene-disease associations from automated text-mining of biomedical literature
Measurement: association by text-mining

Genes (26):
MEFV, PSTPIP1, LMLN, PIP, PLG, ERV3-1, ERVFRD-1, KRT7, ERVW-1, BBOX1, MVK, KRT20, NLRP12, NLRP3, GALK1, PSTPIP2, SPAAR, PPRC1, FN1, CRP, CASP1, CDK2AP1, SAA1, KRT26, CPB1,
CDX2

Gene set: Erysipeloid
A primary bacterial infectious disease that results_in infection located_in skin, has_material_basis_in Erysipelothrix rhusiopathiae, which is transmitted_by contact with infected animals. The infection has_symptom redness of skin, has_symptom tenderness of skin and has_symptom warmth of skin. (Human Disease Ontology, DOID_0050061)
